# palb2

Organism: Homo sapiens
Source: Harmonizome dataset GeneRIF Biological Term Annotations
Set type: biological term
Association: gene-biological term associations from literature-supported statements describing functions of genes
Measurement: association by literature curation

partner and localizer of BRCA2. This gene encodes a protein that may function in tumor suppression. This protein binds to and colocalizes with the breast cancer 2 early onset protein (BRCA2) in nuclear foci and likely permits the stable intranuclear localization and accumulation of BRCA2. [provided by RefSeq, Jul 2008] (NCBI Entrez Gene Database, 79728)

Genes (18):
- ATM (ATM serine/threonine kinase)
- BRCA1 (BRCA1 DNA repair associated)
- BRCA2 (BRCA2 DNA repair associated)
- BRD7 (bromodomain containing 7)
- BRIP1 (BRCA1 interacting DNA helicase 1)
- CHEK2 (checkpoint kinase 2)
- EMSY (EMSY transcriptional repressor, BRCA2 interacting)
- MDC1 (mediator of DNA damage checkpoint 1)
- NFE2L2 (NFE2 like bZIP transcription factor 2)
- PALB2 (partner and localizer of BRCA2)
- POLH (DNA polymerase eta)
- RAD51 (RAD51 recombinase)
- RAD51AP1 (RAD51 associated protein 1)
- RAD51C (RAD51 paralog C)
- RNF8 (ring finger protein 8)
- RPA2 (replication protein A2)
- STK11 (serine/threonine kinase 11)
- TP53 (tumor protein p53)
